# GOMF_STEROL_BINDING

Organism: Mus musculus
Source: MSigDB 2026.2.Mm, GO molecular function

sterol binding

Members (66):
Gramd1c, Sult2b1, Soat1, Osbp, Npc1l1, Apoa1, Ephx1, Osbpl3, Apod, Osbpl10, Vdac1, Scap, Fabp1, Stard3, Soat2, Gas1, Stard6, Slc38a9, Osbp2, Star, Sting1, Scarb2, Osbpl11, Npc1, Pmp2,
Osbpl9, Syp, Osbpl2, Gpr155, Osbpl5, Prom2, Npc2, Vdac2, Smo, Tspo2, Scp2, Insig2, Tmem97, Stard3nl, Stard5, Crp, Sidt1, Rora, Anxa6, Insig1, Gramd1a, Tmem199, Gpr183, Pikfyve, Erlin1,
Ninj2, Osbpl8, Gpr141b, Ptch1, Minar2, Cd81, Osbpl7, Cav1, Osbpl6, Rorc, Nfe2l1, Gpr141, Gramd1b, Osbpl1a, Stard4, Apoa2

Exact source: GO:0032934
